# hyaluronancd44

Organism: Homo sapiens
Source: Harmonizome dataset GeneRIF Biological Term Annotations
Set type: biological term
Association: gene-biological term associations from literature-supported statements describing functions of genes
Measurement: association by literature curation

Genes (7):
- RAC1 (Rac family small GTPase 1)
- PLCG1 (phospholipase C gamma 1)
- CTTN (cortactin)
- PKN1 (protein kinase N1)
- CD44 (CD44 molecule (IN blood group))
- MIR10B (microRNA 10b)
- MMP9 (matrix metallopeptidase 9)
